Organism: Homo sapiens
Source: miEAA, GO Annotations indirect mature

microRNAs (14):
hsa-miR-1199-3p, hsa-miR-188-5p, hsa-miR-211-3p, hsa-miR-26b-5p, hsa-miR-3616-3p, hsa-miR-3960, hsa-miR-4467, hsa-miR-4670-5p, hsa-miR-500b-3p, hsa-miR-503-5p, hsa-miR-6072, hsa-miR-6891-3p, hsa-miR-7845-5p, hsa-miR-8072

microRNA set: regulation of cytokine activity (GO:0060300)
